# Short Loop Descending Limb cell, Kidney

Organism: Mus musculus
Source: CellMarker 2.0
Tissue: Kidney
Condition: normal

Marker genes (6):
- Sh3rf2 (SH3 domain containing ring finger 2): experiment (PMID 30826016)
- Parvb (parvin, beta): experiment (PMID 30826016)
- Rgs5 (regulator of G-protein signaling 5): experiment (PMID 30826016)
- Cyp4b1 (cytochrome P450, family 4, subfamily b, polypeptide 1): experiment (PMID 30826016)
- Cox4i2 (cytochrome c oxidase subunit 4I2): experiment (PMID 30826016)
- Hey2 (hairy/enhancer-of-split related with YRPW motif 2): experiment (PMID 30826016)

Papers: Representation and relative abundance of cell-type selective markers in whole-kidney RNA-Seq data. Kidney international 2019 (PMID 30826016)
